Disease: heart conduction disease
Species: Mus musculus
Database: Rat Genome Database disease ontology annotations
Description: A cardiovascular system disease that involves the heart's electrical conduction system.
Identifier: DOID:10273
Synonyms: conduction system disorder; heart rhythm disease
Parent terms: is a heart disease
Child terms with annotated genes: Brugada syndrome (43); short QT syndrome (9); atrioventricular block (15); sinoatrial node disease (13); atrial fibrillation (226); catecholaminergic polymorphic ventricular tachycardia (19); atrial standstill 1 (3); atrial standstill 2 (2); progressive familial heart block (4); right bundle branch block (3); Wolff-Parkinson-White syndrome (49)
Evidence codes: IAGP association of genotype and phenotype; ISO sequence orthology

Genes annotated directly (5):
- Slc6a2 (solute carrier family 6 (neurotransmitter transporter, noradrenalin), member 2): IAGP from MouseDO
- Scn5a (sodium channel, voltage-gated, type V, alpha): ISO from ClinVar PMID:10532948
- Cacnb2 (calcium channel, voltage-dependent, beta 2 subunit): ISO from ClinVar
- Scn1b (sodium channel, voltage-gated, type I, beta): ISO from ClinVar PMID:25741868
- Myh6 (myosin, heavy polypeptide 6, cardiac muscle, alpha): ISO from ClinVar PMID:25741868

Further genes annotated to more specific terms (296):
Agbl4, Il6, Usp3, Akap9, Pln, Sspn, Vcl, Slc9b1, Ehmt1, Nup155, Celsr2, Nucks1, H19, Lrmda, Ptgir, Mir29a, Tcf21, Kcnj16, Reep1, Tbx5, Wnt8a, Setd5, Snrnp200, Wdr1, Zfp462,
Cacna1e, Mmp1a, Mbd5, Gnb4, Fbn1, Rpl3l, Scn4b, Nodal, Fbrsl1, Kcnj8, Rbm20, Corin, Myoz1, Tgfb3, Mfap5, Ttn, Kcnj5, Pitx2, Ctnna3, Mecp2, Agt, Arhgap10, Cacna1d, Bmpr1a, Kcnq1,
Sgcd, Tecrl, Gabra1, Sun1, Lmna, Gnai2, Serpine1, Slmap, Erbb4, Casq2, Mybpc3, Gsn, Tgfb1, Nppb, Trpm4, Hsf2, Gtf2i, Mir30b, Ash1l, Smad7, Synpo2l, Kcnn3, Cog5, Dsp, Cdk6,
Dsg2, Isl1, Il2, Gypc, Tpm1, Hgf, Irx5, Trdn, Tlr2, Herc1, Apln, Gopc, Arnt2, Kcnd3, Mir29b-1, Tgfbr2, Mapt, Mex3c, Igf1r, Myo1c, Des, Rps2, Mmp3, Esr2, Nebl,
Aopep, Myrf, Kdm5b, Twnk, Col7a1, Klhl8, Myo18b, Agxt, 4930522H14Rik, Wipf1, Snrnp27, Neurl1a, Cfl2, Slit3, Ppbp, Xpo1, Casz1, Spats2l, Fhod3, Agtr1a, Slc35f1, Fnip1, Creld1, Kif3c, Dgkb,
Sgca, Dpf3, Itgam, Trim37, Cav2, Thrb, Atxn1, Psmb7, Actn2, Alb, Hif1a, Gpx3, Ldlr, Tfpi, Sh3pxd2a, Cep68, Reep3, Dnah10, Edn1, Pth, Nkx2-5, Kcnh2, Col5a1, Cav1, Xpo7,
Tnfsf12, Popdc2, Armh3, Lamc1, Mybphl, Lama4, Ren1, Cd40, Cacna1c, Nos3, Slc27a6, Pomc, Scmh1, Cyth1, Sox5, Fbxo32, Pkd1l1, Hand2, Crp, Scnn1a, Epha3, Hcn1, Xxylt1, Tcap, Vwf,
Gpd1l, Myh7, Flt1, Frmd4b, Akap6, Bag3, Tnni3, Usp34, Gata4, Kcna5, Wwp1, Sorl1, Myl4, Pak2, Ager, Best3, Rph3a, Mmp2, Notch3, Sirt1, Pclo, Scn10a, Sod1, Jup, Prrx1,
Ank2, Lrig1, Kcne1, Calu, Kcnn2, Dpp6, Cacna2d1, Fkbp1b, Tnni3k, Agxt2, Cyp2c38, Gja5, Prdm16, Abcc9, Exog, Ryr2, Gnb2, Creb5, P2rx7, Mypn, Calm3, Csrp3, Mmp9, Gata5, Ust,
Phldb2, Tuba8, Ppfia4, Mmp1b, Hspg2, Dcaf17, Wnt3, Syne2, Gosr2, Myot, Asah1, Cd36, Cs, Cga, Nkx2-6, Scn2b, Ago2, Myocd, Flna, Slc4a3, Nppa, Calm1, Irf2bpl, Grik2, Kdm1b,
Phlda1, Rhbdf1, Naca, Flnc, Hcn4, Robo1, Kcne2, Ptk2, Zfhx3, Opn1sw, Cdkn1a, Cand2, Cul4a, Kcnj2, Kcne3, Slit2, Nr3c1, Kcne5, Vegfa, Fgf5, Vangl1, Hey2, Snta1, Lhx3, Sele,
Lrrc10, Tnf, Ube4b, Ttc39a, Map3k7, Hip1r, Camk2d, Scn3b, Zpbp2, Gp6, Ttr, Pdzd7, Gja1, Prkag2, Htr4, Ppp2r3a, Ace, Sox15, Pkp2, Syne1, Nav2
